Organism: Homo sapiens
Source: miEAA, NPInter mature

microRNAs (2):
hsa-miR-96-5p, hsa-miR-324-3p

microRNA set: SNX7
